Organism: Danio rerio
Source: FishEnrichr library GO Biological Process 2018
Set type: genes annotated to a Gene Ontology biological process

Genes (19):
cpne4a, cpne8, cpne1, mtf1, ppifb, cpne2, glra1, sumo1, slc25a24, cpne9, cpne5a, cpne3, cpne5b, hvcn1, cpne7, ghrh, cpne4b, mt2, pkd2

Set: cellular response to metal ion (GO:0071248)
